lacrimoauriculodentodigital syndrome 1
Rattus norvegicus, Rat Genome Database disease ontology annotations

A syndrome that has material basis in heterozygous mutation in the tyrosine kinase domain of the FGFR2 gene on chromosome 10q26 and that is characterized by autosomal dominant inheritance of abnormalities affecting the lacrimal and salivary glands and ducts, ears, teeth and fingers and toes.

Identifier: DOID:0050331
Synonyms: Lacrimo-auriculo-dento-digital syndrome 1; LADD1; LADD Syndrome 1
Parent terms: is a autosomal dominant disease; is a LADD syndrome
Evidence codes: ISO sequence orthology; ISS sequence or structural similarity

Genes annotated directly (3):
- Fgf10 (fibroblast growth factor 10): ISO from ClinVar PMID:25741868; ISS from MouseDO
- Fgfr2 (fibroblast growth factor receptor 2): ISO from OMIM; ISO from ClinVar PMID:10067911
- Fgfr3 (fibroblast growth factor receptor 3): ISO from ClinVar PMID:10
